GO term: integrin alphaM-beta2 complex
Species: Macaca mulatta
Database: Gene Ontology annotations
Description: An integrin complex that comprises one alphaM subunit and one beta2 subunit.
Identifier: GO:0034688
Synonyms: alphaM-beta2 integrin complex
Parent terms: is a integrin complex
Aspect: cellular component
Evidence codes: IBA biological aspect of ancestor; IEA electronic annotation

Genes annotated directly (2):
- ITGB2 (integrin subunit beta 2): part of, IEA
- ITGAM (integrin subunit alpha M): part of, IBA; IEA
